zinc ion binding (GO:0008270)
Rattus norvegicus, miEAA, GO Annotations indirect mature

microRNAs (18):
- rno-miR-1-3p
- rno-miR-128-3p
- rno-miR-130b-3p
- rno-miR-132-3p
- rno-miR-139-5p
- rno-miR-151-5p
- rno-miR-200a-3p
- rno-miR-200b-3p
- rno-miR-200c-3p
- rno-miR-21-5p
- rno-miR-222-3p
- rno-miR-27a-3p
- rno-miR-27a-5p
- rno-miR-27b-3p
- rno-miR-429
- rno-miR-672-5p
- rno-miR-7a-5p
- rno-miR-7b
